RPS15A (Homo sapiens): relations recorded in curated interaction databases

RPS15A interacts with AAR2 (BioGRID) [PMID 28515276]; ABCC6 (BioGRID) [PMID 29704455]; ACE2 (BioGRID) [PMID 36057605]; ACO2 (BioGRID) [PMID 27684187]; ACTA2 (BioGRID) [PMID 22939629]; ADSL (BioGRID) [PMID 27684187]; ADSS2 (BioGRID) [PMID 27684187]; AGO1 (IntAct) [PMID 17932509]; AGO2 (IntAct) [PMID 17932509]; AGR2 (BioGRID) [PMID 30575818]; AHSA1 (BioGRID) [PMID 26693507]; AKTIP (BioGRID) [PMID 27512140]; ANKRD55 (BioGRID) [PMID 31620119]; ANLN (BioGRID) [PMID 31586073]; API5 (BioGRID) [PMID 27684187]; ARAF (BioGRID) [PMID 29777862]; ARIH2 (BioGRID) [PMID 31253590]; ATG13 (BioGRID) [PMID 35271311]; ATG4B (BioGRID) [PMID 35271311]; ATP5F1A (BioGRID) [PMID 22939629]; ATXN3 (BioGRID) [PMID 30455355]; AUH (BioGRID) [PMID 32877691]; BAG5 (BioGRID) [PMID 32850835]; BAP1 (BioGRID) [PMID 35446349]; BCL2L1 (BioGRID) [PMID 27684187].
RPS15A interacts with BIRC3 (BioGRID) [PMID 30948266]; BMI1 (IntAct) [PMID 34316702]; BMP4 (BioGRID) [PMID 27684187]; BRCA1 (BioGRID) [PMID 26831064]; BRD4 (BioGRID) [PMID 30554943, 31239290]; BTF3 (BioGRID) [PMID 33644029]; BTRC (BioGRID) [PMID 36199071]; BYSL (BioGRID) [PMID 35271311]; CALD1 (BioGRID) [PMID 35271311]; CALM1 (BioGRID) [PMID 15840729, 35271311]; CALM2 (BioGRID) [PMID 15840729, 35271311]; CALM3 (BioGRID) [PMID 15840729, 35271311]; CAND1 (IntAct/BioGRID) [PMID 21145461]; CAPRIN1 (BioGRID) [PMID 35271311]; CAPZB (BioGRID) [PMID 35271311]; CBX1 (IntAct/BioGRID) [PMID 26496610]; CCNF (BioGRID) [PMID 33729478, 36114006]; CDC37 (IntAct/BioGRID) [PMID 21900206]; CDK2 (BioGRID) [PMID 21319273]; CDK7 (BioGRID) [PMID 36042349]; CDK9 (BioGRID) [PMID 27684187]; CEP250 (BioGRID) [PMID 23443559]; CEP57 (BioGRID) [PMID 23443559]; CEP76 (BioGRID) [PMID 23443559]; CFTR (IntAct) [PMID 29924966, 36012204].
RPS15A interacts with CHD3 (BioGRID) [PMID 28977666]; CHD4 (BioGRID) [PMID 28977666]; CHMP4C (BioGRID) [PMID 31586073]; CIC (BioGRID) [PMID 29844126]; CIT (BioGRID) [PMID 31586073]; CLPP (BioGRID) [PMID 31056398]; COIL (BioGRID) [PMID 34079125]; COP1 (BioGRID) [PMID 37689310]; COPE (BioGRID) [PMID 27684187]; COPS5 (IntAct/BioGRID) [PMID 21145461]; COPS6 (IntAct/BioGRID) [PMID 21145461]; CSNK1A1 (BioGRID) [PMID 27684187]; CTBP1 (IntAct) [PMID 31041561]; CTCF (BioGRID) [PMID 30459231, 35271311]; CTNNB1 (BioGRID) [PMID 27684187]; CUL1 (IntAct/BioGRID) [PMID 21145461]; CUL2 (IntAct/BioGRID) [PMID 21145461]; CUL3 (IntAct/BioGRID) [PMID 21145461, 35563538]; CUL4A (IntAct/BioGRID) [PMID 21145461]; CUL5 (IntAct/BioGRID) [PMID 21145461]; CYLD (BioGRID) [PMID 27591049]; DDRGK1 (BioGRID) [PMID 32807901]; DDX18 (BioGRID) [PMID 26344197]; DDX19B (BioGRID) [PMID 29395067]; DDX21 (BioGRID) [PMID 35271311].
RPS15A interacts with DDX39B (BIND/IntAct/HPRD) [PMID 14667819]; DDX3X (BioGRID) [PMID 35831314]; DDX6 (BioGRID) [PMID 35271311]; DHFR2 (BioGRID) [PMID 34079125]; DIMT1 (BioGRID) [PMID 26344197, 27684187]; DISC1 (IntAct/BioGRID) [PMID 29961565]; DNAJC2 (BioGRID) [PMID 35271311]; DOT1L (BioGRID) [PMID 35850772]; DRG1 (BioGRID) [PMID 35271311]; DUX4 (IntAct/BioGRID) [PMID 26816005]; ECT2 (BioGRID) [PMID 31586073]; EEF1A1 (BioGRID) [PMID 22939629]; EEF2 (BioGRID) [PMID 22939629]; EFTUD2 (BioGRID) [PMID 28515276]; EGFR (BioGRID) [PMID 24797263]; EIF2S3 (BioGRID) [PMID 35271311]; EIF3B (BioGRID) [PMID 35271311]; EIF3E (IntAct/BioGRID) [PMID 26496610]; EIF4B (BioGRID) [PMID 29228324]; EIF5 (BioGRID) [PMID 35271311]; EIF6 (BioGRID) [PMID 22939629, 26344197]; ELF5 (IntAct/BioGRID/HPRD) [PMID 16189514]; EMC9 (BioGRID) [PMID 35271311]; ENY2 (BioGRID) [PMID 35271311]; ERCC6 (BioGRID) [PMID 31722399].
RPS15A interacts with ESR1 (IntAct/BioGRID) [PMID 21182205, 31527615]; EWSR1 (IntAct/BioGRID/HPRD) [PMID 16189514]; EXOSC1 (IntAct/BioGRID) [PMID 26496610]; EZH2 (BioGRID) [PMID 36517590]; FANCD2 (BioGRID) [PMID 31180492]; FAT4 (BioGRID) [PMID 33961781]; FAU (IntAct/BioGRID) [PMID 22863883, 25901680, 26344197, 29143818]; FBL (BioGRID) [PMID 22939629]; FBP1 (BioGRID) [PMID 32041737]; FBXO42 (BioGRID) [PMID 36129980]; FBXO7 (BioGRID) [PMID 27503909]; FBXW7 (BioGRID) [PMID 33658012]; FGFR3 (IntAct) [PMID 32814053]; FN1 (BioGRID) [PMID 19738201]; FOLR1 (BioGRID) [PMID 34185411]; FOXO1 (BioGRID) [PMID 36964488]; FZR1 (BioGRID) [PMID 33306668]; G3BP1 (IntAct/BioGRID) [PMID 34901782, 35271311]; G3BP2 (BioGRID) [PMID 35271311]; GABARAP (IntAct) [PMID 20562859]; GABARAPL2 (IntAct) [PMID 20562859]; GALNT2 (BioGRID) [PMID 22939629]; GCG (BioGRID) [PMID 30713523]; GNB2 (BioGRID) [PMID 37689310]; GNL1 (BioGRID) [PMID 22939629, 26344197].
RPS15A interacts with GNL3 (BioGRID) [PMID 22939629, 26344197]; GRB2 (IntAct) [PMID 12577067]; GRN (IntAct) [PMID 32814053]; GRWD1 (BioGRID) [PMID 29991511]; GSK3A (BioGRID) [PMID 27684187]; GSN (IntAct) [PMID 32814053]; GSPT1 (BioGRID) [PMID 35271311]; H2AC7 (BioGRID) [PMID 22939629]; HDAC6 (BioGRID) [PMID 26643866, 35676659]; HDGF (IntAct/BioGRID) [PMID 21907836]; HEXIM1 (BioGRID) [PMID 29845934]; HEY1 (BioGRID) [PMID 27129302]; HMGB1 (IntAct/BioGRID) [PMID 29721183]; HMGB2 (BioGRID) [PMID 35271311]; HNRNPA0 (BioGRID) [PMID 22939629]; HNRNPA1 (IntAct/BioGRID) [PMID 28514442]; HNRNPM (BioGRID) [PMID 22939629]; HNRNPU (IntAct/BioGRID) [PMID 22939629, 26496610]; HSP90AA1 (BioGRID) [PMID 22939629]; HSPA5 (BioGRID) [PMID 36042349]; HSPA8 (BioGRID) [PMID 22939629, 27684187]; HSPB1 (IntAct) [PMID 32814053]; HTT (IntAct) [PMID 32814053]; HUWE1 (BioGRID) [PMID 25147182]; IGF2BP1 (BioGRID) [PMID 29395067].
RPS15A interacts with IKBKG (IntAct) [PMID 14743216]; ILF2 (BioGRID) [PMID 22939629]; ILF3 (BioGRID) [PMID 22939629, 35271311]; IMP3 (BioGRID) [PMID 26344197]; INS (BioGRID) [PMID 32457219]; ITFG1 (BioGRID) [PMID 25437307]; ITGA4 (BioGRID) [PMID 22623428]; JUN (IntAct) [PMID 25609649]; KATNIP (IntAct) [PMID 26714646]; KIF14 (BioGRID) [PMID 31586073]; KIF1B (IntAct) [PMID 32814053]; KIF20A (BioGRID) [PMID 31586073]; KIF23 (BioGRID) [PMID 31586073]; LAMTOR1 (BioGRID) [PMID 34079125]; LARP7 (BioGRID) [PMID 29845934]; LARS1 (BioGRID) [PMID 27684187]; LGALS9 (BioGRID) [PMID 31995728]; LIN28A (IntAct) [PMID 34816099]; LONP1 (BioGRID) [PMID 32877691]; LOXL2 (BioGRID) [PMID 31409639]; LRRC59 (BioGRID) [PMID 32788342]; LRRK2 (IntAct) [PMID 24725412, 31046837]; MAP1B (BioGRID) [PMID 35777956]; MAP3K14 (IntAct) [PMID 14743216]; MAPT (IntAct) [PMID 35063084].
RPS15A interacts with MCM2 (BioGRID) [PMID 25963833]; MED12 (BioGRID) [PMID 27684187]; MEPCE (BioGRID) [PMID 29845934]; METAP2 (BioGRID) [PMID 35271311]; METTL14 (IntAct/BioGRID) [PMID 29507755]; MGMT (BioGRID) [PMID 16226712]; MOV10 (BioGRID) [PMID 22939629]; MPHOSPH10 (BioGRID) [PMID 26344197]; MRPL14 (BioGRID) [PMID 26344197]; MRPL16 (BioGRID) [PMID 26344197]; MRPL22 (BioGRID) [PMID 26344197]; MRPS14 (BioGRID) [PMID 22939629, 26344197]; MRPS7 (BioGRID) [PMID 26344197]; MYC (BioGRID) [PMID 29467282, 35013218, 36424410]; MYCN (BioGRID) [PMID 35013218]; NCAPH (BioGRID) [PMID 35271311]; NCBP1 (IntAct) [PMID 32960270]; NDN (BioGRID) [PMID 32529326]; NEDD8 (IntAct/BioGRID) [PMID 18274552, 21145461]; NFKB1 (IntAct) [PMID 25609649]; NFKB2 (IntAct) [PMID 14743216]; NFX1 (BioGRID) [PMID 31059266]; NIFK (BioGRID) [PMID 22939629]; NINL (BioGRID) [PMID 26485645]; NOP2 (BioGRID) [PMID 22939629].
RPS15A interacts with NOP56 (IntAct/BioGRID) [PMID 22939629, 26496610]; NOP58 (BioGRID) [PMID 22939629]; NPM1 (BioGRID) [PMID 35271311]; NR2C2 (BioGRID) [PMID 30463901]; NXF1 (BioGRID) [PMID 29395067]; PAGE4 (BioGRID) [PMID 32698014]; PAK4 (IntAct) [PMID 29100370]; PAN2 (BioGRID) [PMID 23398456]; PARN (BioGRID) [PMID 29395067]; PCBP1 (BioGRID) [PMID 27684187]; PCK1 (BioGRID) [PMID 21726808]; PDZD8 (BioGRID) [PMID 35271311]; PHB1 (BioGRID) [PMID 27025967]; PIH1D1 (BioGRID) [PMID 28515276]; PINK1 (BioGRID) [PMID 31300519]; PLEKHA4 (BioGRID) [PMID 31091453]; PNO1 (BioGRID) [PMID 22863883]; PPP1CC (BioGRID) [PMID 30344098]; PRC1 (BioGRID) [PMID 31586073]; PRKN (BioGRID) [PMID 32929329, 35256949, 35509820]; PRNP (BioGRID) [PMID 36543142]; PRPF8 (BioGRID) [PMID 28515276]; PSMB1 (BioGRID) [PMID 22939629]; PSMC1 (BioGRID) [PMID 22863883]; PSMC6 (BioGRID) [PMID 22863883].
RPS15A interacts with PSMD1 (BioGRID) [PMID 22863883]; PSMD11 (BioGRID) [PMID 22863883]; PSMD14 (BioGRID) [PMID 35530310]; PSMD3 (BioGRID) [PMID 22863883]; PSMD9 (BioGRID) [PMID 34077860]; PSPC1 (BioGRID) [PMID 35271311]; PTEN (BioGRID) [PMID 26561776, 31685992]; PYM1 (BioGRID) [PMID 22863883]; RAB11A (BioGRID) [PMID 37232246]; RAB25 (BioGRID) [PMID 37232246]; RAB4A (BioGRID) [PMID 37232246]; RACK1 (IntAct/BioGRID) [PMID 25901680, 29143818, 35271311]; RAD21 (BioGRID) [PMID 22145905]; RARA (BioGRID) [PMID 35271311]; RBM39 (BioGRID) [PMID 28302793, 35271311]; RBM42 (BioGRID) [PMID 35271311]; RBM8A (BioGRID) [PMID 35271311]; RC3H1 (BioGRID) [PMID 26170170, 30209976]; RC3H2 (BioGRID) [PMID 30209976]; RCHY1 (BioGRID) [PMID 34091597]; RECQL4 (BioGRID) [PMID 29229926]; REST (BioGRID) [PMID 27976729]; RHOF (BioGRID) [PMID 31871319]; RHOU (BioGRID) [PMID 26598620]; RIGI (BioGRID) [PMID 32513696].
RPS15A interacts with RIN3 (BioGRID) [PMID 32552912]; RIOK1 (BioGRID) [PMID 21081503]; RIOK3 (BioGRID) [PMID 35271311]; RMND5A (BioGRID) [PMID 29911972]; RNF11 (IntAct) [PMID 32814053]; RNF113A (BioGRID) [PMID 35819319]; RNF2 (BioGRID) [PMID 24457600]; RPL10 (IntAct/BioGRID) [PMID 22939629, 26344197, 26496610]; RPL10A (IntAct/BioGRID) [PMID 22939629, 25901680, 26344197, 29143818]; RPL10L (IntAct/BioGRID) [PMID 22939629, 25901680, 29143818]; RPL11 (IntAct/BioGRID) [PMID 22939629, 25901680, 26344197, 29143818, 35271311]; RPL12 (BioGRID) [PMID 22939629, 26344197]; RPL13 (IntAct/BioGRID) [PMID 22939629, 25901680, 26344197, 29143818]; RPL13A (IntAct/BioGRID) [PMID 25901680, 26344197, 29143818]; RPL14 (IntAct/BioGRID) [PMID 22939629, 25901680, 26344197, 29143818]; RPL15 (IntAct/BioGRID) [PMID 22939629, 25901680, 26344197, 29143818]; RPL17 (IntAct/BioGRID) [PMID 22939629, 25901680, 26344197, 29143818]; RPL18 (IntAct/BioGRID) [PMID 22939629, 25901680, 26344197, 29143818]; RPL18A (IntAct/BioGRID) [PMID 22939629, 25901680, 26344197, 29143818]; RPL19 (IntAct/BioGRID) [PMID 22939629, 25901680, 26344197, 29143818, 35271311]; RPL21 (IntAct/BioGRID) [PMID 22939629, 25901680, 26344197, 29143818]; RPL22 (IntAct/BioGRID) [PMID 25901680, 26344197, 29143818]; RPL23 (IntAct/BioGRID) [PMID 22939629, 25901680, 26344197, 29143818]; RPL23A (IntAct/BioGRID) [PMID 22939629, 25901680, 26344197, 29143818]; RPL24 (IntAct/BioGRID) [PMID 22939629, 25901680, 26344197, 29143818].
RPS15A interacts with RPL26 (IntAct) [PMID 25901680, 29143818]; RPL27 (IntAct/BioGRID) [PMID 22939629, 25901680, 26344197, 29143818]; RPL27A (IntAct/BioGRID) [PMID 25901680, 26344197, 29143818]; RPL28 (IntAct/BioGRID) [PMID 25901680, 26344197, 29143818]; RPL29 (IntAct/BioGRID) [PMID 22939629, 25901680, 29143818]; RPL3 (IntAct/BioGRID) [PMID 22939629, 25901680, 26344197, 29143818]; RPL30 (IntAct/BioGRID) [PMID 22939629, 25901680, 26344197, 29143818]; RPL31 (IntAct/BioGRID) [PMID 22939629, 25901680, 26344197, 29143818]; RPL32 (IntAct/BioGRID) [PMID 22939629, 25901680, 26344197, 29143818]; RPL34 (IntAct/BioGRID) [PMID 25901680, 26344197, 29143818]; RPL35 (IntAct/BioGRID) [PMID 25901680, 26344197, 29143818]; RPL35A (IntAct/BioGRID) [PMID 25901680, 26344197, 29143818]; RPL36 (IntAct/BioGRID) [PMID 25901680, 26344197, 29143818]; RPL36A (IntAct) [PMID 25901680, 29143818]; RPL37 (IntAct/BioGRID) [PMID 25901680, 26344197, 29143818]; RPL37A (IntAct/BioGRID) [PMID 22939629, 25901680, 26344197, 29143818]; RPL38 (IntAct/BioGRID) [PMID 22939629, 25901680, 26344197, 29143818]; RPL39 (IntAct) [PMID 25901680, 29143818]; RPL4 (IntAct/BioGRID) [PMID 22939629, 25901680, 26344197, 29143818, 35271311]; RPL41 (IntAct) [PMID 25901680, 29143818]; RPL5 (IntAct/BioGRID) [PMID 22939629, 25901680, 26344197, 29143818, 35271311]; RPL6 (IntAct/BioGRID) [PMID 22939629, 25901680, 26344197, 29143818]; RPL7 (IntAct/BioGRID) [PMID 22939629, 25901680, 26344197, 29143818]; RPL7A (IntAct/BioGRID) [PMID 22939629, 25901680, 26344197, 29143818]; RPL8 (IntAct/BioGRID) [PMID 25901680, 26344197, 29143818].
RPS15A interacts with RPL9 (IntAct/BioGRID) [PMID 22939629, 25901680, 26344197, 29143818]; RPL9P7 (IntAct/BioGRID) [PMID 22939629, 25901680, 26344197, 29143818]; RPL9P8 (IntAct/BioGRID) [PMID 22939629, 25901680, 26344197, 29143818]; RPLP0 (BioGRID) [PMID 22939629, 26344197]; RPLP0P6 (BioGRID) [PMID 22939629]; RPLP1 (BioGRID) [PMID 22939629, 26344197]; RPLP2 (BioGRID) [PMID 22939629, 26344197]; RPS10 (IntAct/BioGRID) [PMID 22863883, 22939629, 25901680, 26344197, 29143818, 35831314]; RPS11 (IntAct/BioGRID) [PMID 22939629, 25901680, 26344197, 27184079, 29143818, 35271311]; RPS12 (IntAct/BioGRID) [PMID 22863883, 22939629, 26344197, 29143818, 35831314]; RPS13 (IntAct/BioGRID) [PMID 22863883, 22939629, 25901680, 26344197, 29143818]; RPS14 (IntAct/BioGRID) [PMID 22863883, 22939629, 25901680, 26344197, 29143818, 35831314]; RPS15 (IntAct/BioGRID) [PMID 22939629, 25901680, 26344197, 29143818, 35831314]; RPS16 (IntAct/BioGRID) [PMID 22863883, 22939629, 25901680, 26344197, 29143818, 35271311]; RPS17 (IntAct/BioGRID) [PMID 22939629, 25901680, 26344197, 29143818, 35831314]; RPS18 (IntAct/BioGRID) [PMID 22863883, 25901680, 26344197, 29143818]; RPS19 (IntAct/BioGRID) [PMID 22863883, 22939629, 25901680, 26344197, 29143818, 33961781 and 1 more]; RPS2 (IntAct/BioGRID) [PMID 22863883, 22939629, 25901680, 26344197, 29143818, 35831314]; RPS20 (IntAct/BioGRID) [PMID 22863883, 22939629, 25901680, 26344197, 29143818, 35831314]; RPS21 (IntAct/BioGRID) [PMID 22863883, 22939629, 25901680, 29143818, 35831314]; RPS23 (IntAct/BioGRID) [PMID 22863883, 22939629, 25901680, 26344197, 29143818, 35831314]; RPS24 (IntAct/BioGRID) [PMID 22863883, 22939629, 25901680, 29143818]; RPS25 (IntAct/BioGRID) [PMID 22863883, 25901680, 26344197, 29143818, 35831314]; RPS26 (IntAct/BioGRID) [PMID 22863883, 22939629, 25901680, 26344197, 29143818]; RPS27 (IntAct/BioGRID) [PMID 22863883, 25901680, 29143818, 35831314].
RPS15A interacts with RPS27A (IntAct/BioGRID) [PMID 22939629, 25901680, 26344197, 29143818]; RPS27L (BioGRID) [PMID 22863883]; RPS28 (IntAct/BioGRID) [PMID 22863883, 25901680, 29143818]; RPS29 (IntAct/BioGRID) [PMID 22863883, 25901680, 29143818]; RPS3 (IntAct/BioGRID) [PMID 22863883, 22939629, 25901680, 26344197, 29143818, 35831314]; RPS3A (IntAct/BioGRID) [PMID 22863883, 22939629, 25901680, 26344197, 29143818, 35831314]; RPS4X (IntAct/BioGRID) [PMID 22863883, 22939629, 25901680, 26344197, 29143818]; RPS5 (IntAct/BioGRID) [PMID 22863883, 22939629, 25901680, 26344197, 29143818, 35831314]; RPS6 (IntAct/BioGRID) [PMID 22863883, 22939629, 25901680, 26344197, 29143818, 35831314]; RPS6KB2 (BioGRID) [PMID 30320934]; RPS7 (IntAct/BioGRID) [PMID 22863883, 22939629, 25901680, 26344197, 28514442, 29143818 and 1 more]; RPS8 (IntAct/BioGRID) [PMID 22863883, 22939629, 25901680, 26344197, 29143818, 33961781]; RPS9 (IntAct/BioGRID) [PMID 22863883, 25901680, 26344197, 29143818, 35831314]; RPSA (IntAct/BioGRID) [PMID 22939629, 25901680, 26344197, 29143818, 35831314]; RPSA2 (BioGRID) [PMID 33961781]; RRP1B (IntAct) [PMID 20926688]; RUFY1 (BioGRID) [PMID 36282215]; SEC61B (BioGRID) [PMID 35271311]; SFN (BioGRID) [PMID 17361185]; SH3BGRL (BioGRID) [PMID 34870550]; SLC25A5 (BioGRID) [PMID 22939629]; SMURF1 (BioGRID) [PMID 23184937]; SNCA (BioGRID) [PMID 36634849]; SNRNP70 (BioGRID) [PMID 29802200]; SNU13 (BioGRID) [PMID 22939629, 26344197].
RPS15A interacts with SOX2 (BioGRID) [PMID 21280222]; SPRTN (BioGRID) [PMID 33567341]; SRP14 (BioGRID) [PMID 35271311]; SRP19 (BioGRID) [PMID 35271311]; SRP68 (BioGRID) [PMID 35271311]; SRP72 (BioGRID) [PMID 35271311]; SRP9 (BioGRID) [PMID 35271311]; SSB (BioGRID) [PMID 35271311]; STAU1 (BioGRID) [PMID 36232890]; TFCP2 (BioGRID) [PMID 31501420]; TGFB1 (BioGRID) [PMID 27684187]; TMEM259 (BioGRID) [PMID 32738194]; TMPO (BioGRID) [PMID 28902428]; TOP2A (BioGRID) [PMID 35271311]; TRIM25 (BioGRID) [PMID 29117863]; TRIM28 (BioGRID) [PMID 29955894]; TRIM31 (BioGRID) [PMID 34650049]; TRIM67 (BioGRID) [PMID 36215168]; TSR1 (BioGRID) [PMID 22863883, 35271311]; TUBB (BioGRID) [PMID 26344197]; TUBB2B (BioGRID) [PMID 26344197]; TUBB4B (BioGRID) [PMID 26344197]; TUBG1 (BioGRID) [PMID 23443559]; TUFM (BioGRID) [PMID 22939629]; UBA2 (BioGRID) [PMID 22939629].
RPS15A interacts with UBA52 (IntAct/BioGRID) [PMID 25901680, 26344197, 29143818]; UBB (BioGRID) [PMID 26344197]; UBC (BioGRID) [PMID 26344197, 33141564]; UBE2A (BioGRID) [PMID 28031328]; UBE2L6 (BioGRID) [PMID 27684187]; UBE2O (BioGRID) [PMID 36273042]; UBE3A (BioGRID) [PMID 26506232]; UBL4A (BioGRID) [PMID 23246001]; UBR5 (BioGRID) [PMID 33777788]; UCHL3 (BioGRID) [PMID 30559450]; UFL1 (BioGRID) [PMID 32807901]; USP53 (BioGRID) [PMID 35654790]; VAPA (BioGRID) [PMID 26344197]; VCAM1 (IntAct/BioGRID) [PMID 19738201, 22623428]; VHL (BioGRID) [PMID 21942715, 22234250]; VIRMA (BioGRID) [PMID 29507755]; VRK1 (BioGRID) [PMID 28927264]; VRK3 (BioGRID) [PMID 28927264]; WDR26 (BioGRID) [PMID 22863883]; WFS1 (IntAct) [PMID 32814053]; WWP2 (BioGRID) [PMID 31048545]; YAP1 (BioGRID) [PMID 31501420]; ZBTB1 (BioGRID) [PMID 24657165]; ZC3H18 (BioGRID) [PMID 29298432]; ZDHHC5 (IntAct) [PMID 31402609].
RPS15A interacts with ZEB1 (BioGRID) [PMID 34462429]; ZNF346 (BioGRID) [PMID 33961781]; ZNF746 (BioGRID) [PMID 25315684]; ZRANB1 (BioGRID) [PMID 35944360].
RPS15A is in a complex with ACTA2 (CORUM) [PMID 12777385]; ACTG2 (CORUM) [PMID 12777385]; BRIX1 (CORUM) [PMID 12777385]; DDX21 (CORUM) [PMID 12777385]; DHX9 (CORUM) [PMID 12777385]; EBNA1BP2 (CORUM) [PMID 12777385]; EEF1A1 (CORUM) [PMID 12777385]; EEF2 (CORUM) [PMID 12777385]; FAU (IntAct/CORUM) [PMID 14681386, 14681455, 15883184, 25901680, 30075139]; FBL (CORUM) [PMID 12777385]; GNL3 (CORUM) [PMID 12777385]; H1-10 (CORUM) [PMID 12777385]; H1-3 (CORUM) [PMID 12777385]; H2BC14 (CORUM) [PMID 12777385]; HNRNPA1 (CORUM) [PMID 12777385]; HNRNPM (CORUM) [PMID 12777385]; HNRNPU (CORUM) [PMID 12777385]; IGF2BP1 (CORUM) [PMID 12777385]; ILF2 (CORUM) [PMID 12777385]; ILF3 (CORUM) [PMID 12777385]; LUC7L2 (CORUM) [PMID 12777385]; LYAR (CORUM) [PMID 12777385]; MYBBP1A (CORUM) [PMID 12777385]; NAP1L1 (CORUM) [PMID 12777385]; NCL (CORUM) [PMID 12777385].
RPS15A is in a complex with NOLC1 (CORUM) [PMID 12777385]; NOP56 (CORUM) [PMID 12777385]; NOP58 (CORUM) [PMID 12777385]; NPM1 (CORUM) [PMID 12777385]; PWP1 (CORUM) [PMID 12777385]; RACK1 (IntAct) [PMID 14681455, 25901680, 30075139]; RBM28 (CORUM) [PMID 12777385]; RNA18S5 (IntAct) [PMID 14681455, 25901680, 30075139]; RPL10 (CORUM) [PMID 12777385, 14681386]; RPL10A (CORUM) [PMID 12777385, 14681386]; RPL11 (CORUM) [PMID 12777385, 14681386]; RPL12 (CORUM) [PMID 12777385, 14681386]; RPL13 (CORUM) [PMID 12777385, 14681386]; RPL13A (CORUM) [PMID 12777385, 14681386]; RPL14 (CORUM) [PMID 12777385, 14681386]; RPL15 (CORUM) [PMID 12777385, 14681386]; RPL17 (CORUM) [PMID 12777385, 14681386]; RPL18 (CORUM) [PMID 12777385, 14681386]; RPL18A (CORUM) [PMID 12777385, 14681386]; RPL19 (CORUM) [PMID 12777385, 14681386]; RPL21 (CORUM) [PMID 12777385, 14681386]; RPL22 (CORUM) [PMID 12777385, 14681386]; RPL23 (CORUM) [PMID 12777385, 14681386]; RPL23A (CORUM) [PMID 12777385, 14681386]; RPL24 (CORUM) [PMID 12777385, 14681386].
RPS15A is in a complex with RPL26 (CORUM) [PMID 12777385, 14681386]; RPL27 (CORUM) [PMID 12777385, 14681386]; RPL27A (CORUM) [PMID 12777385, 14681386]; RPL28 (CORUM) [PMID 12777385, 14681386]; RPL29 (CORUM) [PMID 12777385, 14681386]; RPL3 (CORUM) [PMID 12777385, 14681386]; RPL30 (CORUM) [PMID 12777385, 14681386]; RPL31 (CORUM) [PMID 12777385, 14681386]; RPL32 (CORUM) [PMID 12777385, 14681386]; RPL34 (CORUM) [PMID 14681386]; RPL35 (CORUM) [PMID 12777385, 14681386]; RPL35A (CORUM) [PMID 12777385, 14681386]; RPL36 (CORUM) [PMID 12777385, 14681386]; RPL36A (CORUM) [PMID 12777385, 14681386]; RPL37 (CORUM) [PMID 14681386]; RPL37A (CORUM) [PMID 12777385, 14681386]; RPL38 (CORUM) [PMID 14681386]; RPL39 (CORUM) [PMID 12777385, 14681386]; RPL4 (CORUM) [PMID 12777385, 14681386]; RPL41 (CORUM) [PMID 14681386]; RPL5 (CORUM) [PMID 12777385, 14681386]; RPL6 (CORUM) [PMID 12777385, 14681386]; RPL7 (CORUM) [PMID 12777385, 14681386]; RPL7A (CORUM) [PMID 12777385, 14681386]; RPL8 (CORUM) [PMID 12777385, 14681386].
RPS15A is in a complex with RPL9 (CORUM) [PMID 12777385, 14681386]; RPL9P7 (CORUM) [PMID 12777385, 14681386]; RPL9P8 (CORUM) [PMID 12777385, 14681386]; RPLP0 (CORUM) [PMID 12777385, 14681386]; RPLP1 (CORUM) [PMID 12777385, 14681386]; RPLP2 (CORUM) [PMID 12777385, 14681386]; RPS10 (IntAct/CORUM) [PMID 14681386, 14681455, 15883184, 25901680, 30075139]; RPS11 (IntAct/CORUM) [PMID 12777385, 14681386, 14681455, 15883184, 25901680, 30075139]; RPS12 (IntAct/CORUM) [PMID 12777385, 14681386, 14681455, 15883184, 25901680, 30075139]; RPS13 (IntAct/CORUM) [PMID 12777385, 14681386, 14681455, 15883184, 25901680, 30075139]; RPS14 (IntAct/CORUM) [PMID 12777385, 14681386, 14681455, 15883184, 25901680, 30075139]; RPS15 (IntAct/CORUM) [PMID 12777385, 14681386, 14681455, 15883184, 25901680, 30075139]; RPS16 (IntAct/CORUM) [PMID 12777385, 14681386, 14681455, 15883184, 25901680, 30075139]; RPS17 (IntAct/CORUM) [PMID 12777385, 14681386, 14681455, 15883184, 25901680, 30075139]; RPS18 (IntAct/CORUM) [PMID 12777385, 14681386, 14681455, 15883184, 25901680, 30075139]; RPS19 (IntAct/CORUM) [PMID 14681386, 14681455, 15883184, 25901680, 30075139]; RPS2 (IntAct/CORUM) [PMID 12777385, 14681386, 14681455, 15883184, 25901680, 30075139]; RPS20 (IntAct/CORUM) [PMID 14681386, 14681455, 15883184, 25901680, 30075139]; RPS21 (IntAct/CORUM) [PMID 14681386, 14681455, 15883184, 25901680, 30075139]; RPS23 (IntAct/CORUM) [PMID 12777385, 14681386, 14681455, 15883184, 25901680, 30075139]; RPS24 (IntAct/CORUM) [PMID 12777385, 14681386, 14681455, 15883184, 25901680, 30075139]; RPS25 (IntAct/CORUM) [PMID 14681386, 14681455, 15883184, 25901680, 30075139]; RPS26 (IntAct/CORUM) [PMID 14681386, 14681455, 15883184, 25901680, 30075139]; RPS27 (CORUM) [PMID 14681386]; RPS27A (IntAct/CORUM) [PMID 14681386, 14681455, 15883184, 25901680, 30075139].
RPS15A is in a complex with RPS28 (IntAct/CORUM) [PMID 14681386, 14681455, 15883184, 25901680, 30075139]; RPS29 (IntAct/CORUM) [PMID 12777385, 14681386, 14681455, 15883184, 25901680, 30075139]; RPS3 (IntAct/CORUM) [PMID 14681386, 14681455, 15883184, 25901680, 30075139]; RPS3A (IntAct/CORUM) [PMID 12777385, 14681386, 14681455, 15883184, 25901680, 30075139]; RPS4X (CORUM) [PMID 14681386, 15883184]; RPS4Y1 (CORUM) [PMID 14681386]; RPS5 (IntAct/CORUM) [PMID 14681386, 14681455, 15883184, 25901680, 30075139]; RPS6 (IntAct/CORUM) [PMID 12777385, 14681386, 14681455, 15883184, 25901680, 30075139]; RPS7 (IntAct/CORUM) [PMID 12777385, 14681386, 14681455, 15883184, 25901680, 30075139]; RPS8 (IntAct/CORUM) [PMID 12777385, 14681386, 14681455, 15883184, 25901680, 30075139]; RPS9 (IntAct/CORUM) [PMID 12777385, 14681386, 14681455, 15883184, 25901680, 30075139]; RPSA (IntAct/CORUM) [PMID 14681386, 14681455, 15883184, 25901680, 30075139]; RSL1D1 (CORUM) [PMID 12777385]; SCYL2 (CORUM) [PMID 12777385]; SLC25A5 (CORUM) [PMID 12777385]; SNU13 (CORUM) [PMID 12777385]; SRP14 (CORUM) [PMID 12777385]; SRPK1 (CORUM) [PMID 12777385]; TCOF1 (CORUM) [PMID 12777385]; TOP1 (CORUM) [PMID 12777385]; TUBA1A (CORUM) [PMID 12777385]; TUBB1 (CORUM) [PMID 12777385]; TUFM (CORUM) [PMID 12777385]; U2AF1 (CORUM) [PMID 12777385]; U2AF2 (CORUM) [PMID 12777385].
RPS15A is in a complex with UBA52 (CORUM) [PMID 14681386]; YBX1 (CORUM) [PMID 12777385].